# protein histidyl modification to diphthamide

Organism: Candida albicans SC5314
Source: Gene Ontology annotations
Aspect: biological process
Evidence codes: IBA biological aspect of ancestor; IEA electronic annotation

The modification of peptidyl-histidine to 2'-(3-carboxamido-3-(trimethylammonio)propyl)-L-histidine, known as diphthamide, found in translation elongation factor EF-2. The process occurs in eukaryotes and archaea but not eubacteria.

Genes annotated directly (2):
- CAALFM_C400490WA (uncharacterized protein): acts upstream of or within, IEA | involved in, IBA
- DPH5 (Diphthine methyl ester synthase 2): acts upstream of or within, IEA

Genes annotated directly: involved in, IBA (6):
CAALFM_C207920WA, CAALFM_C203830WA, CAALFM_C400690CA, CAALFM_C201060CA, KTI11, CAALFM_C205840WA

Identifier: GO:0017183
Synonyms: peptidyl-diphthamide anabolism from peptidyl-histidine; peptidyl-diphthamide biosynthetic process from peptidyl-histidine; peptidyl-diphthamide formation from peptidyl-histidine; peptidyl-diphthamide synthesis from peptidyl-histidine
Parent terms: is a protein modification process
